Transcription factor: AT1G19210 (part 2 of 3)
Species: Arabidopsis thaliana
Database: AGRIS AtRegNet

DAP-seq targets, PMID 27203113, continued:
AT5G06490, AT4G37830, EB1B, PIA1, VPS60.1, IRX9, AT1G61890, AT1G01180, CRCK2, HEC1, AT5G64270, AT2G48020, AT2G22122, AT2G13190, AT3G10510, AT4G19450, AT5G66558, AT4G32390, AT5G54569, AT4G33625, AT3G55870, AGP21, GATL2, AT1G23280, CDC48C,
AT1G78070, AT5G41140, CRF6, AT1G15670, TPR12, AT4G19220, ATE1, EXO70B2, CYP81F3, ABCA5, AT1G02330, AT1G18810, AT2G27540, AHL20, AT2G42320, PGPS2, AT5G02230, RALFL22, AT3G43690, GUS1, AT2G43460, AT2G03250, AT1G65070, IMS2, AT4G19190,
AT1G33265, AT1G34200, AT3G07760, AT2G39520, GH9A4, AT5G07685, AT4G32220, AT5G14690, AT5G43403, IAA7, AT2G37660, HSF3, AT1G35610, CXIP1, OFP1, TOE3, PERK4, AT2G46915, AT2G33000, AT4G00390, AT1G18830, AT4G06479, AT3G06433, PRP2, AT2G01008,
AT2G35580, AT2G31790, RALFL33, ATL5, AT1G09310, AT2G25520, AT4G15960, PGRL1B, AT5G06540, AT5G24352, AT3G60245, AT3G27360, AT2G44925, CEJ1, HSFA8, ROF1, AT2G05770, AT5G64430, AT5G24370, AT4G12540, sks14, ARF17, AT1G33610, AT3G27570, AT1G07901,
AT3G61870, AT2G47370, AT2G31850, AT2G23840, AT5G64541, AT3G13560, DHAR3, BT3, AT1G30260, IPMI2, AT3G29375, AT1G23950, UMAMIT43-psi, GID1C, PFK5, AT2G27935, AT3G53600, PID, AT4G13265, ECB2, AT5G38520, SHH2, AT4G21902, AT3G14280, AT3G59230,
AT5G23930, SUN2, RFR1, AT3G57890, AT1G66130, AT5G53750, ELI3-1, AT5G64100, PSAD-1, LECRKA4.1, FLA15, AT3G14067, AT3G50400, DOF1, CYP705A20, AT3G06750, MYA1, ATG6, AT3G22070, STN8, RSH2, SWI3B, AT4G22830, SULTR4;2, AT2G01080,
AT3G55070, AT5G51260, AT5G58400, AT3G61180, DEG2, AAP7, MIZ1, AT5G08580, AT2G15830, SPY, AT5G21222, AT3G26990, MKS1, AT2G13975, SULTR4;1, NF-YB2, GSTU6, AT2G17500, HCF136, AT3G23420, AT4G27280, NRT2.4, HMGB4, SEC5B, AT4G32800,
AT5G59760, CNX2, AT2G40233, AT1G32780, CML37, AT3G20975, AT5G49040, UXS1, AT4G38405, AT2G37730, iqd21, AT4G03260, AT3G48240, TH1, AT5G59070, AT3G60410, AT1G59850, BBX31, AT3G01311, ASIL1, SUN1, AT4G18650, AT1G31240, AT5G49560, AT4G39860,
VLN4, AT2G47340, AT5G14700, CYP81D4, AT5G48760, AT3G28690, AT4G19830, SDG21, AT2G46620, AT2G37500, AT1G61740, AT1G30090, AT1G63570, AT3G09000, STP1, LTI78, WRKY26, THH1, YUC5, BASL, G6PD5, AT4G03566, CSLD6, AT1G61760, AT1G21695,
AT3G43583, AT2G31560, PEX1, AT1G12050, AT2G47960, AT5G64110, AT2G38070, IBR10, AT1G19000, AT5G01030, AT4G24805, AT1G51405, AT1G08340, AT3G12502, AT3G56140, AGL72, AT2G43700, AT1G47790, MYB87, STT3A, IAMT1, AT1G74250, iqd15, EXL3, CPK29,
ABCG16, AT4G34500, BGAL10, UBC9, LRP1, AT5G16740, AT3G15935, BUD2, SRF7, CIPK1, AT3G30335, PYK10, NAC6, ALMT9, AT2G04790, AT4G18340, AT2G41410, ACS8, AT1G33840, AT1G27285, AT3G21320, AT2G25480, RPN1A, AT2G37220, AT2G21040,
UGT78D1, AT3G48425, MNP, AT4G30370, AT5G62370, MYB5, LAC10, AT1G05135, AT1G53260, AT4G02820, AT5G15200, AT4G34310, AT4G27560, ACR4, AT3G53730, AT4G39240, sks5, AT1G02180, XIB, AT3G18145, EIF2 ALPHA, PGSIP4, WRNEXO, AT5G39535, AT5G48440,
LAC8, ZFWD1, AT4G25390, SDH1-2, AT3G49220, AT5G24155, AT5G40540, RPL12-A, IDD16, AT2G43850, AT5G41580, FLA1, IAA16, AT4G18570, AT2G03565, AT4G04745, emb2386, NCED9, PGIP1, AT5G38750, CYP77A9, TT8, FIO1, ACHT4, AT4G35380,
HRS1, AT1G20132, MES16, BAS, AT5G57080, AT5G03380, AT5G40900, BIL4, AT3G49300, AT2G35615, AT3G14960, OCT1, AT1G23300, AT2G41780, AT2G26690, AT5G02950, AT2G31945, GRX4, AT2G14830, AT5G63100, AT2G21235, COBL10, AT3G03580, AT5G63350, ZIP4,
AAE14, AT2G42520, MYB102, AT1G74840, AT1G62310, UNE10, AT2G06920, AT1G55675, AT5G01170, AT1G62970, CRF5, AT4G14060, AT3G22800, AT4G09452, AT3G60935, MTM2, AT5G35760, AHL18, AT2G35290, AT3G44950, AT1G04430, COV1, EMB3126, AT4G32605, HB-7,
MAX2, AT1G54070, AT1G70970, ILL5, AT3G50680, AT1G17615, AT1G20890, AT2G15880, AT1G07190, AT2G17860, AT5G40640, MAM1, AT5G25615, AT1G50570, AT5G14830, AT3G01310, AT5G61880, GRX480, AT4G03420, ELF7, AT5G03560, AT5G20870, AT5G60520, AT1G05280, AT2G27310,
AT1G05540, AT5G13520, AT2G35070, AT2G44070, MTN1, AT5G23908, AT3G21755, AT1G33855, AT3G20966, AT1G29760, AT4G17975, STP6, AT4G16190, PHOT1, UDG4, CDPK6, BRD4, AT5G44568, AT1G66910, AT1G02570, AT5G62720, VEP1, UMAMIT7, AT3G13660, AT2G02770,
AT2G04770, RSW10, NAC089, RPL21C, DJ1D, OPCL1, AT1G31772, AT3G11165, AT5G19750, HSFA3, AT1G18910, AT1G73600, AT2G25910, CHX14, MAP18, RUP2, AT2G47280, AT3G49210, AT2G14200, CYP81D8, AT1G58150, AT2G24592, AT3G49950, UBP25, GAUT3,
ABCB1, AT2G40250, AT3G22410, UMAMIT10, AT4G01703, PATL2, APC1, AT3G61290, AT5G52410, AT1G13050, AT2G42425, AT1G73810, TIM13, AT1G64385, AT5G50350, A/N-InvF, AT5G35615, AT2G16760, VPS41, AT3G15570, AT1G18680, AT4G09700, AT5G56140, AT3G30415, AT4G35850,
AT2G31930, DRM2, AT2G28510, AT3G21410, AT1G12064, AT2G22530, AT5G08270, AT1G20240, ARP6, AT1G26650, AT1G18382, AT1G18290, HB21, AT2G42650, TED3, AT1G59970, AT4G04692, AT2G12385, AT5G27095, AT2G32170, AT1G20270, AT5G06050, AT5G51570, ENODL2, ProT3,
CYP716A2, PERK1, AHL1, CYP87A2, AT1G04800, ROH1, ABI1, AT2G28710, AT3G17800, AT3G22180, AT4G07733, AT1G11055, LAC7, AT1G75800, AT1G35510, AT5G16810, AT1G63300, AT3G01490, AT1G59630, AT4G02425, AT2G22900, AT3G19010, AT1G29270, AT4G33560, IMPA-1,
PUM3, RABB1C, AME3, AT1G21610, AT5G13030, CSI1, BGLU29, AT4G02650, AT2G43540, AT1G35700, AT3G60810, AT4G30600, AT1G18460, AT4G20840, ZFP6, AT4G02690, AT5G65530, TOPII, BLH8, AT1G12423, UGT80B1, AT5G44520, TBL5, AT5G03000, AT1G52770,
DOT1, IAA15, AT1G03520, EMB2219, ERF53, NDL2, AT4G03816, GS1, AT4G32375, AT2G44360, LAC1, AT1G69160, AT2G04570, SWP, AT5G42765, CYP702A8, AT4G25770, NUDT6, AT5G33315, SUVH7, AT4G32330, AT3G45810, AT5G25045, AT3G48980, CLE1,
ANT1, FMO GS-OX4, AT4G15740, NIG, FAD3, AT2G04280, ABCB18, TPR2, NF-YB5, AT3G55140, AT4G16000, AT5G52010, AT5G22100, MUTE, MBD6, ABCB7, TRM6, AT5G50011, OFP13, EPF2, AT3G15180, AT4G22740, TT12, AT3G11420, GRP4,
AVP1, AT3G25260, AT2G37530, RHS19, AT4G20880, AT3G59890, AT1G68568, PCR1, AT3G54630, CID11, AT2G32350, AT4G08310, AT3G26470, MAPKKK18, CYP98A9, AT1G14650, TBL11, SGP2, AT3G62050, ATMDAR2, AT5G44260, ICR1, LOG1, POR C, AT4G05070,
RANGAP2, MAGO, IQD24, ERF38, AT3G57320, AT3G41979, RAD51C, AT3G58090, AT3G02250, AT4G09630, AT5G08320, AT5G44570, AT3G03440, AT5G14680, UGT88A1, AT3G11591, AT3G47670, ERF9, TCP15, RALF23, AT3G07660, AT5G61560, ICK5, RSZ22, AT3G07250,
GPAT4, SDP1-LIKE, AT3G10760, AT5G51920, AT2G01970, AT1G79080, AT2G38180, SHN3, AT2G45870, AGC2-1, AT3G02620, DGL, EXPA10, AT1G53210, AT1G69900, AILP1, AT5G55330, AT4G16040, PCN, emb2444, NAGS2, AARE, AT3G07750, THO5, AT1G02710,
VIP5, AT4G23500, JAR1, AT5G56840, AMY3, AT1G16850, NADP-ME4, AT3G25960, CCP3, TSB1, BCA4, AT1G11265, AT5G55507, PYL11, AT5G22780, AT4G01110, AT5G41130, AT2G12950, AT5G33230, AT1G63480, LSH1, AT5G07310, AT2G26240, AT5G47610, WIP4,
AT1G49490, AT5G58390, AT3G22142, AT5G51910, AT4G17520, AT3G60270, APRR2, RAN2, AT3G08960, SCL8, DRB3, AT1G62835, AT4G28080, AT1G48740, OCT4, AMT1;1, SECE1, AT4G39200, AT5G40800, AT3G16510, MEE26, CLE45, CW14, MYB23, AT3G28430,
AT1G56270, TKI1, AT2G20050, AT4G27020, CUC2, HCA2, EMB2421, AT2G35345, HB-8, VIM5, SQE6, AT2G09800, AT3G17050, AT4G10030, COR15B, LEC2, PDLP7, AT1G65570, AT1G10020, MIR172a, CIL, APX6, AT4G32340, ELI3-2, HBP5,
AT5G50010, COBL5, AT4G24970, AT2G15960, AT1G65490, AT2G01020, PGA4, AT5G03837, AT2G25964, MKK7, PMT2, AT4G23520, AT4G36600, GLYI8, AT1G20030, CYP705A1, AT4G25290, AT3G44430, MAKR2, scpl40, AT2G47844, AT1G08315, SYNC3, AOR, SNX2a,
CRCK1, AT5G64220, sks11, COL5, BAM1, TMM, AT4G27240, AT1G17520, SRC2, AT1G19230, GH3.1, AT3G45740, AT5G58900, AT2G30780, AT1G11950, AT5G34880, MYB119, AT2G19806, AT1G61270, AT1G47610, AT2G37980, DELTA-VPE, AT3G10680, BHLH100, AT4G37432,
FBA8, AT3G29773, AT1G55260, AT1G24530, DIC2, VTC2, AT1G76610, CKX4, AT4G13550, CTF18, AFP1, AT4G25250, AT2G05290, AT5G50012, AT4G23540, CYP89A9, AT4G36750, LBD40, AT3G56270, AT4G28800, AT4G38260, AT3G12340, AT1G52342, SDN3, AT1G55030,
CYP83B1, RBL3, AT5G63087, AT3G28830, AMP1, AT5G19810, AT5G58490, NIC3, AT1G31690, PSBP-2, IQD16, BAP2, AT4G31420, SKIP16, AT1G44080, FTM1, AT1G49470, AT3G45880, AT3G07565, AT5G14105, PSB27, AT4G16855, ATZW10, UMAMIT11, AT3G04590,
AT4G38810, AT4G39680, AT2G27580, GLC, AT1G08040, GA3OX4, EDA40, AT2G41060, AT4G22090, AT2G09388, UMAMIT44, AT5G23920, YUC4, AT2G47895, ABCI16, ATPD, AT5G57570, AT5G04810, AT5G65170, NCED4, ERF10, AT4G22770, AT4G03823, AT5G65650, AT4G30570,
STP11, AT2G06822, LHB1B2, AT2G21130, PP2CA, NSH3, AT3G52905, WRKY3, WRKY40, AT4G12410, AT5G10830, SRF5, XTH14, AT4G27660, AT4G39360, AT5G14860, AT2G14220, MES5, Cand7, AT4G24030, TSD2, GAUT15, TCP8, AT1G13755, AT4G21437,
ABR1, DECOY, AT3G01630, AT4G21926, AT4G36050, AT4G36180, AT5G24000, AT3G01850, AT3G48600, AT2G33550, F8H, SAM-2, AT1G16445, AT2G06770, AT2G20920, AT5G19060, ABCB19, UGT71C4, CHX25, ATTPPA, AXS2, ARAD1, AT1G22767, AT5G49700, MSL3,
CYP76G1, AT1G05030, AT4G29560, AT3G26610, AT4G39050, SAP, SIP1, SEC10, DGL1, AT2G46490, WNK4, UGT72B3, AT2G23230, AT5G17680, LARP6a, AT3G48860, ATMPK8, MIPS3, PLP5, AT1G48800, WAG1, EXPB1, RLK, AT5G12240, ACR5,
EDS1, RAPTOR2, IMD3, GAD3, CLE20, PIP5K9, AT2G33250, AT5G35066, GSK1, AT1G49640, AT1G11655, AT3G45830, AT3G47040, RBL14, AT1G37036, AT1G01980, AT1G23750, HIT3, AT1G04445, AT5G65305, PIP1;4, dNK, AT1G78720, CSLC12, AKINBETA1,
AT1G58235, AT2G04090, AT1G33250, CPK9, CYP707A3, KCR1, AT2G18780, AT5G14590, AT3G45770, AT5G17700, GGP1, MLS, PSAD-2, DIM1A, WRKY14, AT5G15500, AT4G35140, REV3, RRP41, AT1G01930, SIP3, AT1G72100, AT5G51590, HSFB2A, AT1G77122,
PAO3, AT3G63095, AT3G24216, cycp3;1, RAP2.6, APS4, AT1G23440, AT5G61370, ABCG5, AT3G19120, AT3G52460, PEX3-1, PLSP1, AT2G21830, HIPP20, AT2G27480, SCO3, AT1G67130, AT2G20100, AT3G27230, GLDH, APRL5, GATA4, AT2G36980, AT3G02370,
CAF2, AT2G36600, AT2G45340, AT1G01725, AT4G04221, MAP65-8, ZIP12, AT3G03680, AT1G76880, DMR6, AT2G14280, MGD2, AT3G22421, HSFA9, AT4G35150, AT5G54210, APC3, AT5G43410, PP2-A10, AT2G02830, AT1G02890, AT2G28970, AT4G12005, SWA1, AT1G52870,
RGP2, SCPL7, AT3G61480, AT2G07687, AT5G47090, AT3G02120, ABCG39, TAF13, AT4G24440, AT2G02061, AT2G11890, CSLC04, AT1G73940, AT4G07931, AT4G34090, CESA6, AT1G47655, AT5G56890, IQD31, AT1G21000, AT1G44970, AT5G27990, AT1G43150, AT3G06880, AT2G33780,
AT3G26530, AT1G26610, AT5G46020, LEA4-5, AT1G15002, AT5G27690, AT4G28100, AT1G62975, AT2G40085, AT5G25400, AT1G11740, SARD1, AT5G41670, IAA2, AT3G60897, TOC120, AT5G04020, AT3G44326, AT5G37310, FZL, AT5G63130, WOX13, AT2G28085, AT2G46630, PAB3,
VND7, AT5G12410, SQE3, AT3G33058, AT3G28590, BASS2, GDU3, rps15ab, AT1G36940, BZIP34, AT2G20940, UMAMIT21, BGLU15, AT1G53530, AT1G56500, GH9B7, AT3G56770, AT3G24860, P58IPK, AT3G01660, AT5G54400, IND, GRP-3, RPA1A, AT1G55365,
FLA12, AT5G38130, AK-HSDH I, AT1G22885, AT5G12100, AT1G29290, AT2G36260, bHLH093, AT4G28790, NIC2, AT5G20820, TOP1BETA, mtHsc70-1, RUS1, CYCB1;4, AT5G03460, CYP81F4, AT2G21990, AT2G36970, SP1L5, HB22, AT3G14890, AT5G10040, AT5G09760, HMT-1,
AT1G22980, COP9, AT4G19400, GPP1, TPR16, AT3G54940, AT1G14890, TET2, GASA5, WRKY28, NF-YB3, BAG4, ETFBETA, AT1G52130, AT2G28790, AT3G07350, UNE14, AT5G18850, SCL13, NAC046, AT5G65620, AT5G16300, CHX3, AT1G63100, AT1G80325,
AT3G09980, AT1G05660, PGDH, AT4G00872, AT1G47470, TRFL5, AT2G28080, E2F3, AT1G18030, CCR3, AT2G46160, AT2G35590, AT3G57750, MC3, AT1G50470, AT3G01450, POP1, TMN1, SDG38, AT3G04010, AT1G11550, AT2G41750, AT1G36070, AT5G11240, AT5G47380,
AT1G77880, AT4G23530, SRP3, AT2G17920, AT5G32702, AT2G46900, AT2G19660, PLL1, AT3G53940, AT4G32030, VGDH2, AT2G12290, AT5G16340, AT5G01880, AT2G44700, AT4G34450, AT5G28295, RLK902, AT3G07120, AT5G42635, AT4G16940, AT5G15340, AT3G15200, AT5G35732, AT3G09890,
AT4G15020, AT1G53233, HDG11, AT3G54290, PPC1, ABCG23, MBP2, pEARLI4, VFB3, AT1G23037, GLTP2, AT5G01070, AT3G03000, AT4G00530, AT1G26880, AT2G47550, AT2G33320, AT1G78990, RHA3A, ICL, emb2458, AT3G47980, STR16, MYB9, AT5G27810,
POM1, AIL5, AT3G55820, AT3G02070, AT1G09410, CP31B, AT1G80060, AT1G14340, AT2G25120, bZIP70, AT5G14370, CYP71B31, ABCG12, AT5G67455, AT4G38760, YLS5, RHL2, QWRF2, TRM21, AT1G67860, VAR3, AT1G19310, At17.1, TAS1B, AT5G56365,
AT5G52540, AT3G59068, SGT, AT5G37330, AT1G20490, CSP3, EMB2271, TAF15b, REM1, HVA22E, TBL37, AT5G44040, OFP7, HLS1, OGG1, AT1G78910, AT2G41640, GBF4, CLPC1, EMB2766, ADS1, AT5G38400, ATAF1, AT3G59850, RUP1,
AT4G15000, SLD1, AT5G10130, AT4G27350, FBH2, AT5G51300, AT4G00200, AT3G61800, AT2G33300, CRK30, AT5G06260, AT1G20670, UGT85A2, AGP3, AT5G67350, AT1G02810, AT5G26830, AT1G61730, PUT5, PRR5, AT5G06280, URH1, AT1G21520, AT2G06290, LDL1,
RD22, SS3, AT5G67000, AT1G15800, AT2G48090, AT2G34360, AT2G32150, BUB3.1, PIP2A, AT2G34700, AT3G47030, AT3G12430, RHA2B, PPX1, AT1G79570, AT1G21475, HEN4, PCS1, ARIA, AT4G33467, PAD4, AT4G20200, AT5G23850, AGD1, SON1,
AT5G13340, RHA2A, EDA8, AT2G13960, AT4G13270, AT5G55680, AT4G06598, AT2G01920, AT5G20110, AT5G47340, NF-YC7, AT1G48860, LKP2, AT3G57400, AT3G57470, ATP-PRT1, AT3G43280, TCP3, ABCI21, PPT1, AT5G26970, MAPKKK21, ARR4, AT3G28330, PE11,
AT1G73110, AT1G21470, AT5G01849, SOS5, RCAR3, AT1G76670, AT2G26610, AT4G14380, AT1G23390, AT3G03410, AT3G57500, PME5, AT4G11950, AT1G19160, AT4G26830, GH9A1, GH3.17, AT5G29577, AT3G28780, AT5G42860, PHS1, FLA2, AT5G65990, WOX12, DHAR1,
AT1G13370, AT3G03726, AT5G44417, CCS52A2, AT4G11440, AT5G01200, PWD, PTP1, AT5G67630, AT4G15520, AT1G69860, AT1G50270, AT3G61420, AT3G62590, HEB1, AT3G01690, AT5G02430, TBL15, AT2G40400, AT5G64250, AT4G33970, GTE8, AT1G08280, LEC1, CYP735A2,
AT3G49270, AT3G26010, AT3G04660, GEX3, AT5G14980, AT4G20820, AT3G03990, RL6, PCK2, AT4G01870, AT3G62620, PAB8, AT2G05410, AT5G64710, AT5G44575, CYP86A2, ERF11, AT3G19920, ChiC, FKBP12, AT5G33624, scpl18, KAN3, AT5G62340, TOPP7,
AT1G72460, AT1G77405, AT5G51670, PME44, IDL5, AT1G30921, AT4G07890, EMB2756, AT5G49665, AT1G09390, AT5G55180, AT5G18430, AT4G39838, PMAT2, AT3G15780, AT4G09760, AT2G35360, NIA2, SUVR4, AT3G05905, ACA4, AT3G10330, AT3G07540, TBL32, FAC1,
AT5G28660, AT3G11580, PGL34, AT1G74940, PIP5K3, LCR43, ENODL1, ANAC087, AT1G36980, COS1, AT2G06960, PIN1, AT2G34540, AT3G44400, IGMT1, PAP25, CINV1, RABA2c, RPS15, AT5G08505, AT5G40020, AT2G46580, AT5G43640, AT1G24310, NKS1,
AT3G17350, CKX5, AOC2, AT3G13020, HB33, CRF3, AT3G51450, AT3G13275, LGT9, BZIP28, AT4G24170, SYTB, RPL5B, SAG101, AT3G19500, AMSH1, UMAMIT19, AT4G27880, AT1G73570, AT5G07730, PGSIP5, AT1G74390, AT5G59530, SAR3, ELC,
MYB122, AT1G19190, AT1G54500, AT1G56670, AT5G23955, AT5G11850, AT2G01010, 3xHMG-box2, AT1G53785, AT5G45640, AT2G13990, sks12, AT3G05640, AT5G41030, AT3G42150, GulLO4, AT3G18250, AT3G47830, AT1G53815, AT1G77600, AT1G13820, AT3G59290, AT5G25280, AT2G15318, AT3G25577,
AT3G07310, SK32, AT1G60370, ftsh10, AT3G51990, AT2G17695, AT5G19540, AT5G48550, MES11, FIM1, RPSAb, AT5G17262, AT3G10930, AT4G31115, RHS12, CPK13, XPB1, AT1G64260, AT1G03830, PPDK, AT4G35720, AT5G56880, AT5G58480, PIF4, AT5G24460,
AT5G07340, AT2G14690, ERF7, OXS2, PRP4, AT4G15650, AT5G19840, AT5G38720, MES10, NET2D, AT1G55152, TAF2, MORF1, MUR1, MAMI, AT4G34265, BETA-OHASE 2, AT2G18770, AT1G19240, AT2G32520, AT5G55855, AT3G46810, AT4G13180, AT5G05790, AT3G46310,
AT5G39410, AT5G44585, AT5G60060, AT2G07788, HB32, AT5G17510, AT5G38300, CYP71B5, DBR1, AT5G50360, AT2G43800, AT1G73020, AT1G58643, AT5G18210, MSS1, IDD12, SEP2, AT4G00114, COR47, CPSF30, GGT3, AT4G23820, PIN4, AT2G23790, OASB,
AT1G52155, AT5G46260, AT4G07780, CYP71B13, GulLO6, AT4G39790, AT2G14980, AT1G25430, SUC2, MYB47, RBOHD, AT2G42390, CHX4, AT2G23672, AT3G03280, AT3G29644, AT5G56050, AT3G22040, OEP6, GDU4, CAT2, UCP5, YCF37, TLP2, AT1G64142,
AKRP, CYP714A2, AT1G55230, AT3G52760, ERF-1, AT2G39870, AT3G11680, AGP18, AT3G09030, AT3G28160, MGT4, AT1G45234, LRX2, AT1G05170, DHS1, AT2G12462, AT3G01516, AT1G08230, CHR42, QWRF9, AT5G17760, RANBP1, HAM1, KAK, AT5G51770,
AT5G22730, AT1G54420, AT5G01110, AT4G39795, AT1G08910, PNG1, AT5G26730, DTA2, AT4G24090, GGT1, HSP70, AT4G38480, AT3G10440, AT1G80850, EFE, AT3G44820, AT3G59710, AT2G14846, AT5G03230, AT5G65320, AT1G75810, FLA17, AT5G17070, AT4G36210, TLP-3,
AT1G30180, PUT2, AT4G31010, UGT85A7, AT5G58680, AT1G52415, IPT6, AT3G59940, AT1G70620, AT2G33010, RAD51B, AT2G25530, AT1G22490, KNAT6, AT4G29070, AT5G10770, AT5G07315, NSP3, AT2G05750, RAS1, LAX1, AT3G01570, AT4G10130, AT1G45688, AAE5,
AT3G21690, RHS18, SHN1, AT3G08810, AT3G05610, AT4G36850, RHA1, TIR1, AT1G22610, AT1G62500, AtS40-3, ICME-LIKE1, AT2G04100, AT4G03600, AGP1, AT5G37750, AT1G01300, AT5G67550, AT1G02110, AT4G39760, AT3G11100, AP4.3A, AT4G18670, SHV2, AT5G16730,
AT3G25805, RALFL18, AT5G19570, AT4G24760, AT1G01453, AT1G43886, AT5G57310, KLCR3, MYB85, BRL2, AT1G33420, PDC3, AT5G67640, HB24, AT5G47420, MSBP1, AT3G60320, RLK4, AT3G26612, AT4G15980, AT1G64710, AT1G63630, AT2G36950, ILP1, TBL45,
AT3G02650, AT2G18480, AT4G29310, AT1G72160, AT3G61950, AT5G08540, AT5G12360, CWLP, ERF104, AT5G47570, AT4G02420, AT1G06980, ENODL17, AT3G07670, AGP23, PP2C5, AT5G10700, TRE1, AT5G54170, AT2G18245, MAPKKK15, CHX24, AT2G31240, AT2G30150, NCED2,
TTL3, KEA4, CYP96A5, CLH2, AT3G61118, AT1G04680, AT1G69840, AT2G36470, AT2G33090, MSR2, AT4G01400, AT4G06565, AT5G23027, SWEETIE, TLP1, CYP71B22, AT3G01400, COG0212, AT2G44290, PPR336, AT3G12390, AT1G72760, AT2G25790, AT2G45610, CYP86A8,
AT1G73740, OEP37, AT1G27000, AT5G55350, AT1G08900, ELC-Like, RCI2B, AT2G34970, AT1G73875, AT4G08895, SLY2, AT5G01300, HAI1, AT2G04190, AT3G60110, RALFL24, AT2G37830, WRKY35, AT4G20390, AT3G46110, AT3G61829, AT1G73850, AT2G47830, AT3G31909, AT4G05500,
AT3G22968, AT3G02610, AT1G53635, ATG8H, AT3G57120, AT4G38640, AT2G39975, CYP71B10, AT1G63540, AT5G11570, AT2G46520, AT5G08760, AT2G25330, CLT3, SDT, NRAMP1, SDHAF2, AT1G31090, PSAL, AT1G73920, ALE1, AT5G01990, XTH29, AT5G03660, HSL1,
FKD1, EMB2261, AT5G64230, AT1G04560, ATP-PRT2, MYB7, DTX35, AT3G15700, SAHH2, PAA2, AT5G11940, AT2G07360, AT1G59950, AT4G02100, AT5G19630, AT5G41940, FTSH6, AT2G42270, AT1G13500, AT5G06480, AT4G29100, AT3G20220, AT5G22200, AT5G57340, AT4G17680,
MOL1, AT2G44090, AT1G66190, AOC1, AT2G25760, AT3G48660, DOF4.7, AT3G50910, AT3G05936, AT2G17556, ERD3, BPM2, AT3G51180, AT2G16660, AT2G11462, AT4G16670, RBP47C', MFDX2, NFXL2, AT3G15940, AT3G11460, SYP121, AT3G14431, GAE4, AtIPCS3,
AT4G15970, AT1G10865, AT4G02360, AT3G60730, QUA3, XTH28, AT1G47765, AT1G14710, MCM4, AT4G23930, A/N-InvD, AT2G01023, NAR1, AT5G63240, AT3G44705, AT4G39880, ACR1, PUP11, TET14, AT3G19990, PAL1, AAP3, BSK1, MSH6, AT3G28700,
CES, AT5G63040, AT2G03360, AT3G05450, AT1G64100, TED4, AT5G05090, FZR2, AT1G77400, AT1G15530, FBP7, ATG8F, AT4G29970, AT5G35830, AT3G45256, AT5G02460, RGL3, AT2G35155, AT5G19172, SK20, AT1G47660, PFD3, AT1G09130, AT1G74440, AT1G35570
